# hsa-miR-597-5p

Organism: Homo sapiens
Source: DIANA-TarBase v9

Targets supported by Chimeric fragments, HITS-CLIP, PAR-CLIP, sRNA-Seq (1):
- SF3B1 (splicing factor 3b subunit 1)

Targets supported by HITS-CLIP (439):
ABCB1, ACER3, ACSL5, ACSL6, ACTR10, ACVR2A, ADAM10, ADAM22, ADD2, ADGRL3, ADGRV1, AGAP3, AGO3, AIMP1, AK5, AKAP6, AKAP9, AKTIP, AMIGO2, ANK2, ANK3, ANKRD12, ANKRD50, ANO4, APBB2,
ARFGEF1, ARHGAP20, ARHGEF11, ARHGEF17, ARHGEF26, ARID4B, ARL6, ARMCX4, ARPC5L, ARSK, ASPH, ATP2B4, ATP2C1, ATP6V1B2, ATRX, ATXN1, B4GALT5, BACE1, BCAS4, BCL11A, BCL11B, BCLAF3, BMPR2, BOD1L1, BRD3OS,
BRSK1, BTBD8, BTBD9, CACNG8, CADM2, CADPS, CALB2, CAMK1D, CAMKV, CAMTA1, CBLL1, CCND3, CDC14B, CDH10, CDH19, CDH2, CELSR2, CEMIP2, CEP63, CEPT1, CERT1, CFH, CHD8, CHD9, CHMP2B,
CIRSR, CLASP2, CLMP, CLPX, CNOT6L, CNTNAP2, CNTNAP5, COPB2, CPEB3, CPNE2, CPSF2, CRNKL1, CSNK1G3, CTTNBP2NL, DAAM1, DCTN2, DDHD1, DDX10, DERL2, DLG3, DMXL2, DOCK9, DOK4, DOK6, DOLK,
DOP1A, DPH1, DPP8, DST, DVL3, ECE1, EFNB2, EHBP1, EIF4ENIF1, ELL2, ENPP2, ENSG00000228144, ENSG00000260342, ENSG00000267228, ENSG00000282034, ENSG00000282218, ENSG00000289697, ENSG00000290149, EPDR1, EPHA4, EPHB6, ERMN, EXD2, FAM117B, FARP1,
FAT4, FBXO30, FBXW7, FERMT2, FGF13, FGF2, FGFR1, FGFR1OP2, FLNC, FMNL2, FN1, FUT8, FXR1, FZD3, FZD6, G2E3, GAB2, GABRA2, GABRB3, GAD1, GAPVD1, GATAD2B, GBF1, GDA, GNPTAB,
GPD1, GRIA1, GRIA4, GRIN2A, GSK3B, GUCY1B1, HCN1, HDHD2, HECTD1, HECTD4, HERC1, HERC6, HGSNAT, HIVEP2, HOMER1, HOMEZ, HOXD1, HPCAL4, HS2ST1, HSPG2, IFIH1, IFT172, INPP4A, KAT6A, KAT7,
KCNC2, KCTD10, KCTD13, KDM3A, KIAA1671, KIDINS220, KIF1A, KIF5A, KITLG, KMT2A, KMT2C, L1CAM, L3MBTL2, LASP1, LEPROT, LEPROTL1, LRRC1, LRRC4, LRRC7, LRRC75B, LRRTM3, MACF1, MADD, MAGI2, MAP1A,
MAP2, MAP2K4, MAP3K13, MAPK8, MECOM, MED23, MED24, MEF2D, METTL3, METTL4, MGAT5, MGLL, MIA-RAB4B, MIA3, MIER3, MOB3A, MON2, MOXD1, MPDZ, MRTFB, MSL2, MTM1, MTMR3, MTMR4, MXD4,
MYH10, MYO19, NAP1L3, NBEA, NCAM1, NCAM2, NCKAP5, NCOA1, NCOA2, NEDD4L, NEGR1, NEK6, NELL2, NFYA, NFYC, NKAIN2, NOTCH3, NRBP1, NRCAM, NRXN2, NXF1, OPA1, OSBPL1A, OSTM1, OVCA2,
OXR1, P2RX5-TAX1BP3, P4HTM, PAK1, PAK6, PALM2AKAP2, PAQR8, PCDH1, PCDH11X, PCDH11Y, PCDH9, PDE1C, PDK1, PDXK, PDZD2, PEPD, PHF20, PIKFYVE, PIP4P2, PLAA, PLXNA2, PLXNC1, PNRC1, PON2, PORCN,
POU2F1, PPFIA3, PPM1D, PPP2R5C, PPP4R3B, PRKAA2, PRKAB2, PRKACA, PRKACB, PRUNE2, PSD2, PTEN, PTPN21, PTPRD, PTPRO, PTPRZ1, PURA, RAB11FIP2, RAB4B, RAB4B-EGLN2, RALGAPA2, RASA1, RBM23, RC3H2, RCAN2,
RCC1L, RELN, REV3L, RGMA, RICTOR, RIMS1, RNASET2, RNF13, RNF213, RNF214, ROCK2, RSAD1, RSBN1L, RSPRY1, RUSF1, RXRG, RYBP, RYR2, SALL1, SBNO1, SCAI, SCN2A, SCN8A, SCUBE1, SEC24A,
SEMA5A, SEPTIN3, SERINC5, SETBP1, SETDB1, SEZ6L2, SGSM1, SH3BP4, SHTN1, SIPA1L2, SLC16A7, SLC1A3, SLC24A2, SLC25A4, SLC35B3, SLC9A7, SLC9D1, SNAP91, SNX19, SOCS7, SORL1, SOS1, SOX11, SPRY1, SPTBN1,
SRCAP, SSBP2, STAM, STC1, STON2, STX17, STX7, STXBP5, STXBP6, SYNE2, SYNRG, SYT1, SYT11, SYT12, TAOK1, TATDN3, TAX1BP3, TBC1D31, TBR1, TCEA2, TDRD7, TDRP, TEAD1, TENM1, TENM3,
THAP12, THBS2, THRB, TIE1, TIGD2, TLE1, TLK1, TLN2, TMBIM4, TMEM184B, TMEM25, TMEM59, TMLHE, TMOD1, TNC, TNFRSF21, TNRC6B, TNRC6C, TOX, TOX4, TP53BP1, TRAPPC2L, TRRAP, TSC1, TTC27,
TTYH1, TUT4, TXNIP, UBA6, UBE2B, UNC5D, UNC79, USP2, USP47, USP9Y, UTY, VIPR1, VPS13C, VPS36, WBP1L, WDFY3, WDR37, WDR47, WDR7, WDTC1, WNT7B, XRN1, YLPM1, YPEL5, ZBED8,
ZC2HC1A, ZC3H14, ZCCHC14, ZEB2, ZER1, ZFC3H1, ZFHX4, ZFYVE16, ZFYVE9, ZMYM2, ZMYND11, ZNF292, ZNF41, ZNF710

Targets supported by HITS-CLIP, PAR-CLIP (14):
KMT5B FNBP1L IGF1R ETNK1 ARID5B FRYL SIN3A WRN CTCF BRWD3 FCHSD2 IL6ST SRGAP1 FOXK2

Targets supported by HITS-CLIP, PAR-CLIP, sRNA-Seq (23):
- ACTB (actin beta)
- AFDN (afadin, adherens junction formation factor)
- ATN1 (atrophin 1)
- BTBD3 (BTB domain containing 3)
- CANX (calnexin)
- DDX3X (DEAD-box helicase 3 X-linked)
- DDX6 (DEAD-box helicase 6)
- DEDD (death effector domain containing)
- DHX15 (DEAH-box helicase 15)
- HNRNPH3 (heterogeneous nuclear ribonucleoprotein H3)
- ILRUN (inflammation and lipid regulator with UBA-like and NBR1-like domains)
- NAA50 (N-alpha-acetyltransferase 50, NatE catalytic subunit)
- NUDC (nuclear distribution C, dynein complex regulator)
- OGT (O-linked N-acetylglucosamine (GlcNAc) transferase)
- P4HB (prolyl 4-hydroxylase subunit beta)
- PI4KA (phosphatidylinositol 4-kinase alpha)
- PRRC2C (proline rich coiled-coil 2C)
- RLIM (ring finger protein, LIM domain interacting)
- SON (SON DNA and RNA binding protein)
- SRPRA (SRP receptor subunit alpha)
- UBE2K (ubiquitin conjugating enzyme E2 K)
- XPO7 (exportin 7)
- ZFP36L2 (ZFP36 like 2 zinc finger CCCH-type)

Targets supported by HITS-CLIP, qCLASH, sRNA-Seq (1):
HIBADH

Targets supported by HITS-CLIP, sRNA-Seq (170):
AASDHPPT ACAT2 ADNP AFF4 AKR1B1 ALDH1B1 AMFR ANAPC7 ANKRD17 APEX1 ARL6IP1 ARMC1 ATP2A2 ATXN10 ATXN2L BLTP2 BPNT2 CA2 CCT2 CCT8 CDC7 CDV3 CHD1 CHMP4B CKAP5
COIL CPNE3 CTNNB1 CTR9 DHX38 DYNC2H1 DYNLL1 EEF1D EFTUD2 EIF4A2 EIF4G1 ELP2 EPRS1 ERLIN1 ESYT1 ETFA FAM8A1 FKBP8 FLNA GALNT2 GCN1 GET3 GGA2 GLRX3 GLYR1
GMPS GNB1 GORASP2 GPBP1 GPKOW GUK1 HMGXB3 HNRNPA1 HNRNPC HSDL1 HSPA9 HUWE1 IARS2 ICE1 ILF2 IPO7 IRF2BP2 IVNS1ABP JUN KIAA2013 KIF3B KPNA1 KRR1 LAMC1 LAMP2
LONP1 LUC7L3 MAGED1 MANEAL MAP3K7 MCM3 MMS19 MOSPD1 MRFAP1 MTMR1 NBDY NCAPD2 NCOA4 NDUFS1 NID1 NR1D2 NT5DC2 NTMT1 ODR4 OS9 OSBP PAFAH1B1 PDZD8 PEBP1 PFKM
PGRMC1 PHGDH PITHD1 PJA1 PLK4 PLXNB2 PPP1R10 PPP3CA PPP4C PPP6C PRKAR2A PRPF3 PRPF39 PRRC2B PSIP1 PTOV1 PTPN13 PTPRF PTTG1 RAB2A RAB4A RAD23B RANBP2 RBM22 RBM5
RMND5A ROBO1 RPA2 RPL36AL RPRD1A RSRC2 RTCB SARS1 SCD SEC23A SEPTIN2 SERBP1 SERINC3 SET SF3B4 SLAIN1 SLC25A3 SLC38A1 SLC3A2 SMARCA5 SMC3 SND1 SNRNP40 SNX3 SP1
SPAG9 SRM SRSF11 TGOLN2 TLE4 TMEM109 TNPO2 TPR TRIM37 TTC3 TUG1 TXN2 UBA52 UBC UBQLN1 UBR5 UCHL1 YWHAQ ZHX1 ZNF644

Targets supported by PAR-CLIP (179):
ABI2, ACVR2B, ADAMTS5, ADGRA3, AGPS, ALOX5, ANKRD13C, ARID4A, ARMC8, ARMCX5-GPRASP2, ARRDC3, ASH1L, ATG16L2, ATP9A, AVPI1, B3GNT9, BBOX1, BID, BRD4, BRWD1, BSDC1, CCR5, CDK6, COMT, CREB3L2,
CREBRF, CSRP1, CXADR, CYRIB, CYSTM1, DCAF7, DCLRE1B, DDA1, DDIT3, DMD, DNAAF5, DNAH17, DNASE1L3, DPY19L4, DSEL, E2F2, EEF1G, EGFR, EP300, EXOSC3, FAM222A, FIGN, FNDC3B, FOXJ3, GAREM1,
GCNT2, GFPT1, GLUD1, GPN2, GPR78, GTPBP10, H1-2, H4C5, HIPK3, IFT20, IL6, INO80, JMY, JRKL, KAT5, KCMF1, KHNYN, KLF11, KLHL15, KPNA5, LINC02693, LLGL2, LOC128125822, LRP6, LSM14B,
MACROD1, MAU2, MED7, MEF2A, MGA, MGST1, MINDY2, MRPS22, MRPS28, MTF1, MYLIP, NDUFAF6, NDUFS2, NDUFS7, NEDD9, NFAT5, NGLY1, NIPAL1, NME1-NME2, NOS1AP, NR3C1, NRDE2, OTUD3, PALLD, PDE4A,
PDE6D, PDGFRB, PDLIM5, PEDS1, PEG10, PITX1, PLAG1, PLCL2, PLEKHA1, PLPP3, PNMA2, POC1B-GALNT4, PSMA2, PSMC6, PTBP2, PTPN14, PTPRJ, PURB, PXDN, RAB31, RAD9A, RASGRP2, RDH14, REELD1, RELCH,
RFX7, RHOT1, RIMS2, RNF169, SACK1A, SEMA6D, SENP5, SESN3, SETD2, SETD5, SIK1, SIRT7, SLC10A7, SMURF1, SS18L1, ST14, STK24, STOM, STXBP3, SYNDIG1, TARBP2, TBX3, TFAP2A, TGFBR2, THUMPD1,
TMEM267, TNFAIP3, TOR1AIP2, TRIB1, TRIM32, TRIO, TRIQK, TSLIG3B, TXNDC12, UBE2Z, UBR4, UGCG, USP30, USP42, VANGL1, VAPA, VEGFA, WEE1, WWP2, YAP1, YY1AP1, ZBTB24, ZBTB7A, ZFP36L1, ZNF121,
ZNF143, ZNF217, ZNF277, ZNF568

Targets supported by PAR-CLIP, sRNA-Seq (131):
TMEM258, DCTN4, RPL3, C5orf24, RHOB, CDK4, UNG, STX16, EIF3D, RPL4, DSCC1, LDB1, MCM4, TMED10, PTBP1, HNRNPR, NSUN2, MEA1, ADIPOR2, C6orf120, YWHAG, CBX3, NUCKS1, TNFRSF10B, CCNI,
IMP4, OGA, MGAT4B, EIF3M, TRIM28, PMPCA, RAD21, WDR18, FUBP3, SLC5A6, PWP1, CLTC, PSMC4, EIF4G3, YY1, ANP32B, AARS1, CWF19L1, TSG101, NOL11, DDB1, SLC25A5, E2F1, NUP153, REEP5,
MT-ND6, NELFE, BCLAF1, SDHB, KIF5B, CPSF7, IMMT, PSMC1, YWHAH, DCAF12, MAZ, MAPKAP1, POLR2I, COX5B, GALNT1, QSER1, IREB2, ZBTB18, NUDT5, ZCCHC3, BCS1L, CCT5, GOT1, CDK1, ELOVL5,
CALM1, FBL, NUP107, CNOT1, TLN1, CCNB1, SMNDC1, XBP1, COLGALT1, PMAIP1, RNPS1, TACC3, DDIT4, SSR1, HNRNPA3, FDFT1, MORF4L2, TSC22D3, H3-3B, HSP90AA1, MLF2, TSR1, PLEKHM2, MRPL49, PDRG1,
USP1, KPNB1, G3BP1, HNRNPAB, RHOA, SUPT16H, VPS29, TIAL1, DARS2, YARS1, BCCIP, SNRNP200, STARD7, SUMO3, CBX5, SSR3, TRAF7, CARM1, HNRNPA2B1, USP22, VMA21, PLIN3, IDH1, AKIRIN1, METAP2,
SLC25A28, KPNA6, TMEM259, GOLT1B, TMED2, SRSF7
